Organism: Homo sapiens
Source: Harmonizome dataset GO Cellular Component Annotations 2015 (part 1 of 3)
Set type: cellular component

Genes (6254):
A4GALT, A4GNT, AAAS, AADAC, AADACL2, AADACL4, AAK1, ABCA1, ABCA10, ABCA12, ABCA13, ABCA2, ABCA3, ABCA4, ABCA5, ABCA6, ABCA7, ABCA8, ABCA9, ABCB1, ABCB10, ABCB11, ABCB4, ABCB5, ABCB6,
ABCB7, ABCB8, ABCB9, ABCC1, ABCC10, ABCC11, ABCC12, ABCC2, ABCC3, ABCC4, ABCC5, ABCC6, ABCC8, ABCC9, ABCD1, ABCD2, ABCD3, ABCD4, ABCF2, ABCG1, ABCG2, ABCG4, ABCG5, ABCG8, ABHD1,
ABHD12, ABHD13, ABHD14A, ABHD16A, ABHD2, ABHD3, ABHD6, ABI1, ABL1, ABL2, ABO, ABTB3, ACBD3, ACBD5, ACE, ACE2, ACER1, ACER2, ACER3, ACHE, ACKR1, ACKR2, ACKR3, ACKR4, ACKR5,
ACP1, ACP2, ACP3, ACP4, ACP5, ACSL1, ACSL3, ACSL4, ACSL5, ACSL6, ACVR1, ACVR1B, ACVR1C, ACVR2A, ACVR2B, ACVRL1, ACY3, ADA, ADAM10, ADAM11, ADAM12, ADAM15, ADAM17, ADAM18, ADAM19,
ADAM2, ADAM20, ADAM21, ADAM22, ADAM23, ADAM28, ADAM29, ADAM30, ADAM32, ADAM33, ADAM7, ADAM8, ADAM9, ADCK2, ADCK5, ADCY1, ADCY2, ADCY3, ADCY4, ADCY5, ADCY6, ADCY7, ADCY8, ADCY9, ADCYAP1R1,
ADGRA1, ADGRA2, ADGRA3, ADGRB1, ADGRB2, ADGRB3, ADGRD1, ADGRD2, ADGRE1, ADGRE2, ADGRE3, ADGRE5, ADGRF1, ADGRF2P, ADGRF3, ADGRF4, ADGRF5, ADGRG1, ADGRG2, ADGRG3, ADGRG4, ADGRG5, ADGRG6, ADGRG7, ADGRL1,
ADGRL2, ADGRL3, ADGRL4, ADGRV1, ADIG, ADIPOR1, ADIPOR2, ADORA1, ADORA2A, ADORA2B, ADORA3, ADRA1A, ADRA1B, ADRA1D, ADRA2A, ADRA2B, ADRA2C, ADRB1, ADRB2, ADRB3, ADRM1, ADTRP, AFG3L2, AFTPH, AGER,
AGFG1, AGMO, AGPAT1, AGPAT2, AGPAT3, AGPAT4, AGPAT5, AGRN, AGTR1, AGTR2, AGTRAP, AHCTF1, AHNAK, AHNAK2, AIF1, AIF1L, AIFM2, AIG1, AJAP1, AKAP1, AKAP6, AKAP9, AKR1A1, AKT2, AKTIP,
ALCAM, ALDH3A2, ALG1, ALG10, ALG10B, ALG11, ALG12, ALG13, ALG14, ALG2, ALG3, ALG5, ALG6, ALG8, ALG9, ALK, ALOX15, ALOX15B, ALOX5AP, ALPG, ALPI, ALPL, ALPP, AMFR, AMHR2,
AMIGO1, AMIGO2, AMIGO3, AMN, AMOT, AMOTL1, AMOTL2, AMPH, ANGPT1, ANK1, ANK2, ANK3, ANKAR, ANKFY1, ANKH, ANKLE2, ANKRD13C, ANKRD46, ANKS1B, ANKS4B, ANO1, ANO10, ANO2, ANO3, ANO4,
ANO5, ANO6, ANO7, ANO8, ANO9, ANPEP, ANTKMT, ANTXR1, ANTXR2, ANTXRL, ANXA1, ANXA2, ANXA5, ANXA7, AOC3, AP1B1, AP1G1, AP1G2, AP1M1, AP1M2, AP1S1, AP1S2, AP1S3, AP2A1, AP2A2,
AP2B1, AP2M1, AP2S1, AP3B1, AP3B2, AP3D1, AP3M1, AP3M2, AP3S1, AP3S2, AP4B1, AP4E1, AP4M1, AP4S1, AP5B1, AP5M1, AP5S1, AP5Z1, APC, APC2, APCDD1, APCDD1L, APH1A, APH1B, APLNR,
APLP1, APLP2, APMAP, APOB, APOE, APOL1, APOL2, APOLD1, APOM, APOO, APOOL, APP, APRG1, AQP1, AQP10, AQP11, AQP12A, AQP12B, AQP2, AQP3, AQP4, AQP5, AQP6, AQP7, AQP8,
AQP9, ARC, ARCN1, AREG, ARF1, ARF4, ARF6, ARFGEF3, ARHGAP32, ARHGAP42, ARHGAP44, ARHGDIA, ARHGEF2, ARID3A, ARID3C, ARIH2OS, ARL13B, ARL2, ARL6, ARL6IP1, ARL6IP5, ARL6IP6, ARLN, ARMC10, ARMCX1,
ARMCX2, ARMCX3, ARMCX6, ARMH3, ARMH4, ARRB1, ARRB2, ARSA, ARSH, ART1, ART3, ART4, ARV1, ASAH2, ASGR1, ASGR2, ASIC1, ASIC2, ASIC3, ASIC4, ASIC5, ASPH, ASPHD1, ASPHD2, ASPNAT,
ASPRV1, ASPSCR1, ASTN1, ASTN2, ATAD1, ATAD3A, ATAT1, ATF4, ATF6, ATF6B, ATG14, ATG2A, ATG2B, ATG5, ATG9A, ATG9B, ATL1, ATL2, ATL3, ATP10A, ATP10B, ATP10D, ATP11A, ATP11B, ATP11C,
ATP12A, ATP13A1, ATP13A2, ATP13A3, ATP13A4, ATP13A5, ATP1A1, ATP1A2, ATP1A3, ATP1A4, ATP1B1, ATP1B2, ATP1B3, ATP1B4, ATP2A1, ATP2A2, ATP2A3, ATP2B1, ATP2B2, ATP2B3, ATP2B4, ATP2C1, ATP2C2, ATP4A, ATP4B,
ATP5F1A, ATP5F1B, ATP5F1C, ATP5F1D, ATP5F1E, ATP5IF1, ATP5MC1, ATP5MC2, ATP5MC3, ATP5ME, ATP5MF, ATP5MG, ATP5MGL, ATP5MJ, ATP5MK, ATP5PB, ATP5PD, ATP5PF, ATP5PO, ATP6AP1, ATP6AP1L, ATP6AP2, ATP6V0A1, ATP6V0A2, ATP6V0A4,
ATP6V0B, ATP6V0C, ATP6V0D1, ATP6V0D2, ATP6V0E1, ATP6V0E2, ATP6V1A, ATP6V1B1, ATP6V1B2, ATP6V1C1, ATP6V1C2, ATP6V1D, ATP6V1E1, ATP6V1E2, ATP6V1F, ATP6V1G1, ATP6V1G2, ATP6V1G3, ATP6V1H, ATP7A, ATP7B, ATP8A1, ATP8A2, ATP8B1, ATP8B2,
ATP8B3, ATP8B4, ATP9A, ATP9B, ATPSCKMT, ATRAID, ATRN, ATRNL1, AUP1, AVL9, AVPR1A, AVPR1B, AVPR2, AWAT1, AWAT2, AXIN1, AXL, AZGP1, B2M, B3GALNT1, B3GALNT2, B3GALT1, B3GALT2, B3GALT4, B3GALT5,
B3GALT6, B3GAT1, B3GAT2, B3GAT3, B3GLCT, B3GNT1, B3GNT2, B3GNT3, B3GNT4, B3GNT5, B3GNT6, B3GNT7, B3GNT8, B3GNT9, B4GALNT1, B4GALNT2, B4GALNT3, B4GALNT4, B4GALT1, B4GALT2, B4GALT3, B4GALT4, B4GALT5, B4GALT6, B4GALT7,
BACE1, BACE2, BAIAP2L2, BAK1, BAMBI, BAX, BBS1, BBS2, BBS4, BBS5, BBS7, BBS9, BCAM, BCAN, BCAP29, BCAP31, BCL10, BCL2, BCL2L1, BCL2L10, BCL2L11, BCL2L13, BCR, BCS1L, BDKRB1,
BDKRB2, BDNF, BEAN1, BECN1, BEST1, BEST2, BEST3, BEST4, BET1, BET1L, BFAR, BID, BIK, BIN1, BIN2, BIRC2, BIRC3, BLCAP, BLK, BLOC1S6, BLTP1, BMPR1A, BMPR1B, BMPR2, BMX,
BNIP1, BNIP3, BNIP3L, BOC, BOK, BPI, BPNT2, BRI3, BRI3BP, BRICD5, BRS3, BSCL2, BSG, BSND, BST1, BST2, BTC, BTK, BTLA, BTN1A1, BTN2A1, BTN2A2, BTN3A1, BTN3A2, BTN3A3,
BTNL2, BTNL3, BTNL8, BTNL9, C10orf105, C11orf24, C11orf87, C14orf180, C17orf78, C19orf12, C19orf18, C19orf38, C1GALT1, C1GALT1C1, C1orf115, C1orf159, C1orf162, C1orf185, C1orf210, C1QTNF1, C20orf141, C2CD2L, C2CD5, C3AR1, C3orf18,
C3orf52, C3orf80, C5, C5AR1, C5AR2, C5orf15, C6, C6orf89, C7, C8A, C8B, C8G, C9, C9orf57, CA11, CA12, CA14, CA2, CA4, CA9, CABP1, CABP7, CACFD1, CACHD1, CACNA1A,
CACNA1B, CACNA1C, CACNA1D, CACNA1E, CACNA1F, CACNA1G, CACNA1H, CACNA1I, CACNA1S, CACNA2D1, CACNA2D2, CACNA2D3, CACNA2D4, CACNB1, CACNB2, CACNB3, CACNB4, CACNG1, CACNG2, CACNG3, CACNG4, CACNG5, CACNG6, CACNG7, CACNG8,
CADM1, CADM2, CADM3, CADM4, CADPS2, CALCR, CALCRL, CALHM1, CALHM2, CALHM3, CALHM4, CALHM5, CALHM6, CALN1, CALR, CALY, CAMK2A, CAMK2B, CAMK2D, CAMK2G, CAMK2N1, CAMLG, CANT1, CANX, CAPN2,
CAPN3, CAPRIN1, CARD11, CARD19, CARMIL2, CASD1, CASK, CASP10, CASP4, CASP8, CASQ1, CASQ2, CASR, CATSPER1, CATSPER2, CATSPER3, CATSPER4, CATSPERB, CATSPERD, CATSPERE, CATSPERG, CATSPERH, CATSPERQ, CAV1, CAV2,
CAV3, CAVIN1, CAVIN2, CAVIN3, CBARP, CBL, CBLIF, CBLN1, CCDC107, CCDC136, CCDC167, CCDC47, CCDC51, CCDC90B, CCKAR, CCKBR, CCPG1, CCR1, CCR10, CCR2, CCR3, CCR4, CCR5, CCR6, CCR7,
CCR8, CCR9, CCRL2, CD101, CD109, CD14, CD151, CD160, CD163, CD163L1, CD164, CD164L2, CD177, CD180, CD19, CD1A, CD1B, CD1C, CD1D, CD1E, CD2, CD200, CD200R1, CD200R1L, CD207,
CD209, CD22, CD226, CD24, CD244, CD247, CD248, CD27, CD274, CD276, CD28, CD300A, CD300C, CD300E, CD300LB, CD300LD, CD300LF, CD300LG, CD302, CD320, CD33, CD34, CD36, CD37, CD38,
CD3D, CD3E, CD3G, CD4, CD40, CD40LG, CD44, CD46, CD47, CD48, CD5, CD52, CD53, CD55, CD58, CD59, CD6, CD63, CD68, CD69, CD7, CD70, CD72, CD74, CD79A,
CD79B, CD80, CD81, CD82, CD83, CD84, CD86, CD8A, CD8B, CD9, CD93, CD96, CD99, CD99L2, CDAN1, CDC37, CDC42, CDC42SE2, CDC50A, CDC50B, CDCP1, CDH1, CDH10, CDH11, CDH12,
CDH13, CDH15, CDH16, CDH17, CDH18, CDH19, CDH2, CDH20, CDH22, CDH23, CDH24, CDH26, CDH3, CDH4, CDH5, CDH6, CDH7, CDH8, CDH9, CDHR1, CDHR2, CDHR3, CDHR4, CDHR5, CDIPT,
CDK16, CDK5, CDKAL1, CDKL5, CDON, CDRT15L2, CDS1, CDS2, CEACAM1, CEACAM19, CEACAM20, CEACAM21, CEACAM3, CEACAM4, CEACAM5, CEACAM6, CEACAM7, CEACAM8, CELSR1, CELSR2, CELSR3, CEMIP, CEMIP2, CEND1, CEPT1,
CERK, CERS1, CERS2, CERS3, CERS4, CERS5, CERS6, CERT1, CFAP126, CFAP47, CFAP65, CFAP95, CFC1, CFL1, CFLAR, CFTR, CH25H, CHERP, CHL1, CHMP1A, CHMP1B, CHMP2A, CHMP2B, CHMP4A, CHMP4B,
CHMP6, CHMP7, CHODL, CHPF, CHPF2, CHPT1, CHRFAM7A, CHRM1, CHRM2, CHRM3, CHRM4, CHRM5, CHRNA1, CHRNA10, CHRNA2, CHRNA3, CHRNA4, CHRNA5, CHRNA6, CHRNA9, CHRNB1, CHRNB2, CHRNB3, CHRNB4, CHRND,
CHRNE, CHRNG, CHST1, CHST10, CHST11, CHST12, CHST13, CHST14, CHST15, CHST2, CHST3, CHST4, CHST5, CHST6, CHST7, CHST8, CHST9, CHSY1, CHSY3, CHUK, CIB1, CIP2A, CISD1, CISD2, CKAP4,
CKLF, CLASP2, CLCA1, CLCA2, CLCA4, CLCC1, CLCN1, CLCN2, CLCN3, CLCN4, CLCN5, CLCN6, CLCN7, CLCNKA, CLCNKB, CLDN1, CLDN10, CLDN11, CLDN12, CLDN14, CLDN15, CLDN16, CLDN17, CLDN18, CLDN19,
CLDN2, CLDN20, CLDN22, CLDN23, CLDN24, CLDN25, CLDN3, CLDN4, CLDN5, CLDN6, CLDN7, CLDN8, CLDN9, CLDND1, CLDND2, CLEC10A, CLEC12A, CLEC12B, CLEC14A, CLEC17A, CLEC1A, CLEC1B, CLEC2A, CLEC2B, CLEC2D,
CLEC2L, CLEC4A, CLEC4C, CLEC4D, CLEC4E, CLEC4F, CLEC4G, CLEC4M, CLEC5A, CLEC6A, CLEC7A, CLEC9A, CLECL1, CLGN, CLIC1, CLIC2, CLIC3, CLIC4, CLIC5, CLIC6, CLIP3, CLMN, CLMP, CLN3, CLN5,
CLN6, CLN8, CLPTM1, CLPTM1L, CLRN1, CLRN2, CLRN3, CLSTN1, CLSTN2, CLSTN3, CLTA, CLTB, CLTC, CLTCL1, CLTRN, CMKLR1, CMKLR2, CMTM1, CMTM2, CMTM3, CMTM4, CMTM5, CMTM6, CMTM7, CMTM8,
CMTR2, CNEP1R1, CNGA1, CNGA2, CNGA3, CNGA4, CNGB1, CNGB3, CNIH1, CNIH2, CNIH3, CNIH4, CNKSR2, CNMD, CNNM1, CNNM2, CNNM3, CNNM4, CNPPD1, CNPY2, CNR1, CNR2, CNST, CNTFR, CNTN1,
CNTN2, CNTN3, CNTN4, CNTN5, CNTN6, CNTNAP1, CNTNAP2, CNTNAP3, CNTNAP4, CNTNAP5, COA1, COA3, COL13A1, COL15A1, COL17A1, COL23A1, COL25A1, COLEC12, COMT, COMTD1, COPA, COPB1, COPB2, COPE, COPG1,
COPG2, COPZ1, COPZ2, COQ2, COQ8A, COQ8B, CORIN, CORO1A, COX10, COX11, COX14, COX15, COX16, COX18, COX20, COX4I2, COX6A1, COX6A2, COX6B2, COX6C, COX7A1, COX7A2, COX7A2L, COX7B, COX7B2,
COX7C, COX8A, COX8C, COXFA4, CPD, CPEB1, CPLANE1, CPLX1, CPLX2, CPM, CPT1A, CPT1B, CPT1C, CPTP, CR1, CR2, CRB1, CRB2, CRB3, CREB3, CREB3L1, CREB3L2, CREB3L3, CREB3L4, CRELD1,
CRHR1, CRHR2, CRIM1, CRIPTO, CRLF2, CRLS1, CRTAM, CSF1, CSF1R, CSF2RA, CSF2RB, CSF3R, CSGALNACT1, CSGALNACT2, CSK, CSMD1, CSMD2, CSMD3, CSPG4, CSPG5, CT83, CTAGE1, CTAGE15, CTAGE6, CTAGE8,
CTAGE9, CTDNEP1, CTLA4, CTNNA1, CTNNA2, CTNNB1, CTNS, CTSV, CTTN, CTXN1, CTXN2, CTXN3, CUBN, CUZD1, CWH43, CX3CL1, CX3CR1, CXADR, CXCL10, CXCL12, CXCL16, CXCL9, CXCR1, CXCR2, CXCR3,
CXCR4, CXCR5, CXCR6, CXorf66, CYB561, CYB561A3, CYB561D1, CYB561D2, CYB5A, CYB5B, CYB5R1, CYB5R3, CYBA, CYBB, CYBC1, CYBRD1, CYC1, CYCS, CYLD, CYP11A1, CYP17A1, CYP19A1, CYP1A1, CYP1A2, CYP1B1,
CYP20A1, CYP21A2, CYP26A1, CYP26B1, CYP26C1, CYP2A13, CYP2A6, CYP2A7, CYP2B6, CYP2C18, CYP2C19, CYP2C8, CYP2C9, CYP2D6, CYP2E1, CYP2F1, CYP2J2, CYP2R1, CYP2S1, CYP2U1, CYP2W1, CYP39A1, CYP3A4, CYP3A43, CYP3A5,
CYP3A7, CYP46A1, CYP4A11, CYP4A22, CYP4B1, CYP4F11, CYP4F12, CYP4F2, CYP4F22, CYP4F3, CYP4F8, CYP4V2, CYP4X1, CYP4Z1, CYP51A1, CYP7A1, CYP7B1, CYP8B1, CYS1, CYSLTR1, CYSLTR2, CYSTM1, CYTH1, CYTH3, CYYR1,
DAB2, DAB2IP, DAD1, DAG1, DAGLA, DAGLB, DAPK3, DBH, DCAF17, DCBLD1, DCBLD2, DCC, DCHS1, DCHS2, DCLK1, DCST1, DCST2, DCSTAMP, DCT, DCTN1, DDN, DDOST, DDR1, DDR2, DDRGK1,
DDX19A, DDX19B, DEGS1, DEGS2, DEMA1, DENND1A, DENND4C, DENND5A, DENND5B, DERL1, DERL2, DERL3, DGAT1, DGAT2, DGAT2L6, DGCR2, DGKE, DHCR24, DHCR7, DHDDS, DHODH, DHRS3, DHRS4, DHRS7B, DHRS7C,
DHRS9, DIABLO, DIAPH1, DIO1, DIO2, DIO3, DIPK1A, DIPK1B, DIPK1C, DIPK2A, DISC1, DISP1, DISP2, DISP3, DLC1, DLG1, DLG2, DLG3, DLG4, DLGAP1, DLGAP2, DLGAP3, DLK1, DLK2, DLL1,
DLL3, DLL4, DMAC1, DMAC2L, DMBT1, DMD, DMPK, DMTN, DNAJA1, DNAJA3, DNAJB12, DNAJB14, DNAJB9, DNAJC1, DNAJC14, DNAJC15, DNAJC16, DNAJC18, DNAJC19, DNAJC22, DNAJC3, DNAJC4, DNER, DNM1, DNM1L,
DNM2, DOC2B, DOLK, DOLPP1, DPAGT1, DPEP1, DPEP2, DPEP3, DPM1, DPM2, DPM3, DPP10, DPP4, DPP6, DPY19L1, DPY19L2, DPY19L3, DPY19L4, DRAM1, DRAM2, DRD1, DRD2, DRD3, DRD4, DRD5,
DSC1, DSC2, DSC3, DSCAM, DSCAML1, DSE, DSEL, DSG1, DSG2, DSG3, DSG4, DSP, DST, DSTYK, DTNA, DTNBP1, DUOX1, DUOX2, DUOXA1, DUOXA2, DUSP21, DUSP3, DVL1, DYNAP, DYSF,
EBAG9, EBP, EBPL, ECE1, ECE2, ECEL1, ECSCR, EDA, EDA2R, EDAR, EDEM1, EDEM2, EDEM3, EDNRA, EDNRB, EEA1, EEF1A1, EFHD2, EFNA1, EFNA2, EFNA3, EFNA4, EFNA5, EFNB1, EFNB2,
EFNB3, EGF, EGFR, EHD2, EI24, EIF2AK3, EIF5A, EIF5A2, EIF5AL1, ELAPOR1, ELAPOR2, ELFN1, ELFN2, ELOA, ELOA2, ELOA3BP, ELOA3DP, ELOVL1, ELOVL2, ELOVL3, ELOVL4, ELOVL5, ELOVL6, ELOVL7, EMB,
EMC1, EMC10, EMC2, EMC3, EMC4, EMC6, EMC7, EMC8, EMC9, EMCN, EMD, EMP1, EMP2, EMP3, ENG, ENOX2, ENPEP, ENPP1, ENPP2, ENPP3, ENPP4, ENPP5, ENPP6, ENPP7, ENTPD1,
ENTPD2, ENTPD3, ENTPD4, ENTPD6, ENTPD7, ENTPD8, ENTR1, ENTREP1, ENTREP2, ENTREP3, ENY2, EPB41, EPB41L1, EPB41L2, EPB41L3, EPB41L4A, EPB41L4B, EPB41L5, EPCAM, EPGN, EPHA1, EPHA10, EPHA2, EPHA3, EPHA4,
EPHA5, EPHA6, EPHA7, EPHA8, EPHB1, EPHB2, EPHB3, EPHB4, EPHB6, EPHX1, EPHX4, EPN1, EPN2, EPN3, EPOR, EPS15, EPS15L1, EPS8, EPS8L1, EPS8L2, EQTN, ERAP1, ERAP2, ERBB2, ERBB3,
ERBB4, ERBIN, ERC1, ERC2, EREG, ERG28, ERGIC1, ERGIC2, ERGIC3, ERLIN1, ERLIN2, ERLN, ERMAP, ERMARD, ERMP1, ERN1, ERN2, ERO1A, ERO1B, ERP44, ERRFI1, ERVFRD-1, ERVMER34-1, ERVV-1, ERVV-2,
ERVW-1, ESAM, ESR1, ESYT1, ESYT2, ESYT3, ETFDH, EVA1A, EVA1B, EVA1C, EVC, EVC2, EVI2A, EVI2B, EXOC4, EXOC7, EXT1, EXT2, EXTL1, EXTL2, EXTL3, EZR, F10, F11R, F2R,
F2RL1, F2RL2, F2RL3, F3, FA2H, FAABTP, FAAH, FAAH2, FADD, FADS1, FADS2, FADS3, FADS6, FAF1, FAF2, FAIM2, FAM151A, FAM162A, FAM162B, FAM163A, FAM163B, FAM168B, FAM171A1, FAM171A2, FAM171B,
FAM174A, FAM174B, FAM174C, FAM180B, FAM187B, FAM194C, FAM209A, FAM209B, FAM20B, FAM234A, FAM234B, FAM241A, FAM241B, FAM8A1, FAP, FAR1, FAR2, FARP1, FARP2, FAS, FASLG, FAT1, FAT2, FAT3, FAT4,
FATE1, FAXC, FAXDC2, FBXO45, FCAMR, FCAR, FCER1A, FCER1G, FCER2, FCGR1A, FCGR1BP, FCGR2A, FCGR2B, FCGR2C, FCGR3A, FCGR3B, FCGRT, FCHO1, FCHO2, FCMR, FCN1, FCRL1, FCRL2, FCRL3, FCRL4,
FCRL5, FCRL6, FDFT1, FER, FER1L6, FERMT1, FERMT2, FES, FFAR1, FFAR2, FFAR3, FFAR4, FGA, FGB, FGD2, FGD5, FGF8, FGFR1, FGFR2, FGFR3, FGFR4, FGFRL1, FGG, FGR, FIBCD1,
FICD, FIMP1, FIS1, FITM1, FITM2, FKBP10, FKBP11, FKBP14, FKBP1A, FKBP1B, FKBP2, FKBP3, FKBP4, FKBP5, FKBP6, FKBP7, FKBP8, FKBP9, FKBPL, FKRP, FKTN, FLNB, FLOT1, FLOT2, FLRT1,
FLRT2, FLRT3, FLT1, FLT3, FLT3LG, FLT4, FLVCR1, FLVCR2, FMN2, FMO1, FMO2, FMO3, FMO4, FMO5, FMR1NB, FN1, FNBP1, FNDC10, FNDC3A, FNDC3B, FNDC4, FNDC5, FNDC9, FOCAD, FOLH1,
FOLR1, FOLR2, FOLR3, FOSL1, FOXRED1, FPR1, FPR2, FPR3, FRAS1, FREM1, FREM2, FREM3, FRK, FRMD3, FRMD5, FRMPD2, FRRS1, FRRS1L, FRS2, FRZB, FSHR, FUNDC1, FUNDC2, FURIN, FUT1,
FUT2, FUT3, FUT4, FUT5, FUT6, FUT7, FUT8, FUT9, FXYD1, FXYD2, FXYD3, FXYD4, FXYD5, FXYD7, FYCO1, FYN, FZD1, FZD10, FZD2, FZD3, FZD4, FZD5, FZD6, FZD7, FZD8,
FZD9, G6PC1, G6PC2, G6PC3, G6PD, GABARAP, GABARAPL1, GABARAPL2, GABBR1, GABBR2, GABRA1, GABRA2, GABRA3, GABRA4, GABRA5, GABRA6, GABRB1, GABRB2, GABRB3, GABRD, GABRE, GABRG1, GABRG2, GABRG3, GABRP,
GABRQ, GABRR1, GABRR2, GABRR3, GAD2, GAL3ST1, GAL3ST2, GAL3ST3, GAL3ST4, GALNT1, GALNT10, GALNT11, GALNT12, GALNT13, GALNT14, GALNT15, GALNT16, GALNT17, GALNT18, GALNT2, GALNT3, GALNT5, GALNT6, GALNT7, GALNT8,
GALNT9, GALNTL5, GALNTL6, GALR1, GALR2, GALR3, GAP43, GAPT, GAS1, GASK1B, GBA2, GBGT1, GCGR, GCNT1, GCNT2, GCNT3, GCNT4, GCNT7, GDAP1, GDE1, GDPD1, GDPD2, GDPD3, GDPD4, GDPD5,
GEM, GET1, GFRA1, GFRA2, GFRA3, GFRA4, GFRAL, GFY, GGA1, GGA2, GGA3, GGCX, GGT1, GGT5, GGT6, GGT7, GGTLC1, GGTLC2, GHITM, GHR, GHRHR, GHSR, GIMAP1, GIMAP2, GIMAP5,
GINM1, GIPR, GJA1, GJA10, GJA3, GJA4, GJA5, GJA8, GJA9, GJB1, GJB2, GJB3, GJB4, GJB5, GJB6, GJB7, GJC1, GJC2, GJC3, GJD2, GJD3, GJD4, GLCE, GLDN, GLE1,
GLG1, GLIPR1, GLIPR1L2, GLMP, GLP1R, GLP2R, GLRA1, GLRA2, GLRA3, GLRA4, GLRB, GLT6D1, GLT8D1, GLT8D2, GM2A, GML, GNA11, GNA12, GNA13, GNA14, GNA15, GNAI1, GNAI2, GNAI3, GNAL,
GNAO1, GNAQ, GNAS, GNAT1, GNAT2, GNAT3, GNAZ, GNB1, GNB1L, GNG10, GNG11, GNG12, GNG13, GNG2, GNG3, GNG4, GNG5, GNG7, GNG8, GNGT1, GNGT2, GNPTAB, GNRHR, GOLGA3, GOLGA5,
GOLGA7, GOLGB1, GOLIM4, GOLM1, GOLM2, GOLT1A, GOLT1B, GOPC, GOSR1, GOSR2, GP1BA, GP1BB, GP2, GP5, GP6, GP9, GPA33, GPAA1, GPAM, GPAT2, GPAT3, GPAT4, GPBAR1, GPC1, GPC2,
GPC3, GPC4, GPC5, GPC6, GPER1, GPHN, GPIHBP1, GPM6A, GPM6B, GPNMB, GPR101, GPR107, GPR108, GPR119, GPR12, GPR132, GPR135, GPR137, GPR137B, GPR137C, GPR139, GPR141, GPR142, GPR143, GPR146,
GPR148, GPR149, GPR15, GPR150, GPR151, GPR152, GPR153, GPR155, GPR156, GPR157, GPR158, GPR160, GPR161, GPR162, GPR17, GPR171, GPR173, GPR174, GPR176, GPR179, GPR18, GPR180, GPR183, GPR19, GPR20,
GPR21, GPR22, GPR25, GPR26, GPR27, GPR3, GPR31, GPR32, GPR33, GPR34, GPR35, GPR37, GPR37L1, GPR39, GPR4, GPR45, GPR50, GPR52, GPR55, GPR6, GPR61, GPR62, GPR63, GPR65, GPR68,
GPR75, GPR78, GPR82, GPR83, GPR84, GPR85, GPR87, GPR88, GPRC5A, GPRC5B, GPRC5C, GPRC5D, GPRC6A, GPSM1, GPX8, GRAMD1A, GRAMD1B, GRAMD1C, GRAMD2A, GRAMD4, GRB2, GREB1, GREB1L, GRIA1, GRIA2,
GRIA3, GRIA4, GRID1, GRID2, GRID2IP, GRIK1, GRIK2, GRIK3, GRIK4, GRIK5, GRIN1, GRIN2A, GRIN2B, GRIN2C, GRIN2D, GRIN3A, GRIN3B, GRINA, GRIP1, GRK1, GRM1, GRM2, GRM3, GRM4, GRM5

Gene set: membrane part
Any constituent part of a membrane, a double layer of lipid molecules that encloses all cells, and, in eukaryotes, many organelles; may be a single or double lipid bilayer; also includes associated proteins. (Gene Ontology, GO_0044425)
Link: http://amigo.geneontology.org/amigo/term/GO:0044425
